negative regulation of pancreatic juice secretion (GO:0090188)
Mus musculus, miEAA, GO Annotations indirect mature

microRNAs (16):
mmu-let-7b-5p, mmu-miR-136-5p, mmu-miR-149-5p, mmu-miR-155-5p, mmu-miR-17-5p, mmu-miR-19b-3p, mmu-miR-223-3p, mmu-miR-26a-5p, mmu-miR-297a-5p, mmu-miR-301b-3p, mmu-miR-324-3p, mmu-miR-34b-5p, mmu-miR-362-5p, mmu-miR-541-5p, mmu-miR-875-3p, mmu-miR-9-5p
